Gene list: Regulation of CDH19 Expression and Function
Species: Homo sapiens
Database: Harmonizome dataset Reactome Pathways 2024
Link: https://reactome.org/PathwayBrowser/#/R-HSA-9764302
Set type: pathway
Association: protein-pathway associations from curated pathways
Measurement: association by literature curation

Genes (7):
- CTNNB1 (catenin beta 1)
- CDH19 (cadherin 19)
- ZC3H12A (zinc finger CCCH-type containing 12A)
- CTNND1 (catenin delta 1)
- SOX10 (SRY-box transcription factor 10)
- JUP (junction plakoglobin)
- CTNNA1 (catenin alpha 1)
